# Nfix (nuclear factor I/X)

Organism: Mus musculus
Source: ChIP-Atlas target genes
Method: ChIP-seq peaks within 1 kb of the transcription start site, averaged over public experiments; at most 1,000 genes are listed

Genes ranked by mean peak score (1000):
Tef, Hjurp, A730008H23Rik, Oasl1, Bahcc1, Zfp933, Nfia, Tspan3, Pknox1, Dynll1, Slc35b4, Cd302, Crlf3, Scrn3, Cirsr, Asmt, Eef2, Vim, Pgp, Tsc22d4, Kmt2a, Cldn12, Kdm1a, Sspn, Vwa7,
Rsrp1, Snrnp35, Akirin1, Gstm7, Hk1, Lmna, Zfp120, Myd88, Muc20, Ttyh3, Gm51425, Cs, Adora2b, Il1r1, Macrod1, Itm2b, Sfswap, Pik3r3, Tns1, Rufy4, Zfp36l2, Secisbp2, Rbm15b, St3gal5, Gatb,
Hnrnpa0, Prmt5, Xpo1, Cited2, Flad1, Crebl2, Hey1, Unk, Rab8a, Bcl2l13, Ctnna1, Nudcd1, Eny2, Nkiras2, Pepf, Ift46, Gchfr, Aldh3b1, Hes6, Ccdc85c, Odc1, Plat, Mllt10, Zkscan17, Dglucy,
Cdk6, Dnah6, Otop3, Ubash3b, Gpr35, Lipe, Tbcb, Polr2i, Nrep, Mrpl34, Abhd8, Usp36, Ghrh, Zfp768, Or10g1b, Mrpl23, Wbp1, Atxn1l, Tra2b, Ogfod2, Lsm14b, Nxpe3, Acat1, Dok4, Acoxl,
Fut8, Pwwp2a, Gm30191, Got2, Rnaseh2b, Msra, Cacnb1, Gpcpd1, Zfp217, Hbp1, LOC100861969, Aym1, Kat6a, Alas1, Spty2d1, Aldh4a1, Abcb6, Tor1aip2, Tor1aip1, Setd7, Slc35h1, Numa1, Pcbd1, Slc26a11, Sgsh,
Fam32a, Rps29, Tor4a, Zfp692, Nfkbia, Rcc2, Atp5f1e, Nwd1, Gm10033, Zswim3, Acot8, Srsf1, Nr2c2, Pnpla7, Mrpl41, Khk, Arf6, Mov10, Sp2, Midn, Maz, Kcnip2, Dck, Tusc1, Cyp4f13,
Slc38a2, Hdac2, Rem2, Il6, Pcbp1, Sp3, Cand1, Cfap20, Ube2i, Trim65, Pla2g4b, Zc3h10, Rpl41, Tmtc4, Samtor, Ppp1r9b, Cmpk2, Sinhcaf, Nup50, Dnajb14, Sstr3, Lrrc61, Trp53inp1, Mbnl1, Prkaa1,
Wdsub1, Micu2, H2-K1, Rpl10a, Aanat, Atp4a, Cnot6, Hnrnpab, Tmem176b, Tmem176a, Fmo1, Pnrc1, Nphp3, Cenpu, Tigar, Dnmt3a, Mpzl2, Nfe2l2, Cxcr4, Mtf2, Kcnh2, Trim16, Tle6, Or12e9, Cdk1,
Zfp341, Npas4, Myb, Slc16a6, Arsg, Eci2, Elp5, Ctdnep1, Cox5a, Cop1, Abcb4, Srebf1, Creb5, Acadm, Irf2bp2, Zbtb40, Nup210, Tnpo1, Tars3, Sharpin, Maf1, Gpr151, Eef1a1, Atad2, Septin3,
Cutc, Cox15, Pan2, Erich1, Cep72, Ptp4a1, Gins2, Stard9, Optc, Pnp, Phactr4, Lrrc59, Fbxl14, Ncbp3, Runx1, Adamts10, Vars1, D17H6S56E-5, Ccdc38, Amdhd1, Sdccag8, Cep170, Cyb5b, Cyp4f16, Phf1,
Zfp1001, Xxylt1, Il11ra1, Sucnr1, Rae1, Vps29, Rad9b, Pfkfb3, Mcm7, Ap4m1, Insig1, Fam110a, Mvd, Slc39a3, Pde12, Ccdc88c, Vdac3, Cd276, Zer1, 3300002I08Rik, Trim44, 1700010I14Rik, Per2, Aktip, Iba57,
Dlgap5, Trim8, Tlcd1, Itpk1, Brf1, Pold2, Epha7, Pipox, Bltp1, Zfp846, Fignl1, Zfp653, Nr4a2, Eif5, Comtd1, A430057M04Rik, Tent4b, Eef2k, Med31, 4930563E22Rik, Lmo2, Krtap11-1, Sft2d2, Snx22, Or10g1,
Pdf, Gnb5, Gm5165, Trpm3, Tcp11l2, Ube2j2, Arl8a, Actb, Slc25a16, Uqcc2, Pim3, Lrrc45, Cenpx, Ube2g2, Rsad2, Ciart, Zfp428, Zfp579, Glipr2, G3bp1, Hacl2, Ark2n, Yy1, Hspa14, Cdnf,
Usf2, Gatad2a, Plch2, Cyp2j13, Faap100, Cbfa2t3, Nfix, Elf2, Psd3, Btbd17, Dusp1, Calhm2, Vps26c, Frg2f1, Foxj3, Neurod2, Tada1, Psme1, Ifi44, Abr, Lnpep, Atp6v0a1, Nr1h4, S100a4, Exd1,
Chp1, Rela, Abtb3, Cnot8, Wiz, Ugp2, Prmt6, Usp22, Lmo4, Galt, Selenbp1, Tzmp1, Phf12, Ccny, Dtx4, Pim1, Elavl2, Ifit1bl1, Hnrnpd, Clic4, Prickle2, Mob4, Ssbp2, Pm20d2, Celsr3,
Ampd3, Hspb3, Rorc, Eapp, Rab5b, Esyt2, Cdk13, Hnrnpf, Gstm6, Ankhd1, Rps2, Mthfr, Clcn6, Gas2, Fancf, Rnf130, Pag1, Bkgd, Prmt3, Ap5b1, Rdh5, Neto2, Pofut4, Sod1, Lpar5,
Isg20, Dhrs11, Zc3h6, Tbl1xr1, Zfp623, Plpp7, F8a, Mthfd1, Zbtb26, Rabgap1, Siah2, Nfat5, Scyl3, Prepl, Cdk11b, Camkmt, Xpo6, Lims1, Cnksr3, Rcbtb2, Fes, Prdm9, Il16, Mtus2, Prkacb,
Alyref2, Akr1b1, Csf1, Tph2, Hmgb1, Wnk1, Pja2, Sh3tc1, Oga, Gdi2, Gpbp1, Gadd45b, Lrif1, Ttc21a, Gorasp1, Imp3, Pou2f1, Trim9, Tom1l2, Mdc1, Hrh1, Hnrnpc, Eif4a1, Drc3, Smad5,
Stum, Rap2a, Gnb2, Vps37a, Cnot7, Cep41, Nudt9, Hsd11b1, Glul, Usp6nl, Sarnp, Rnf225, Ormdl2, Mcam, Cmbl, Adgrg6, Ube2q2, Ube2d3, Tnrc18, Brwd1, Zbtb8os, Rbbp4, Adamtsl2, Romo1, Rfesd,
Nfs1, Fech, Neurl2, Ctsa, Pradc1, Ppm1a, Nutf2, Cct7, Anapc4, Phospho1, Mnd1, Ltbp3, H2-L, H2-D1, Fosl1, Bcl7b, Tmem185b, Prpf18, N4bp2, Klhl22, Tpcn1, Tmem39a, Drc10, Enc1, Bscl2,
Ppa2, Epn1, Dcun1d5, Senp3, Eif4g2, Ccni, 2010109A12Rik, Nsun3, Ccn5, Trak2, Tacr1, Kdm8, Iqsec3, Amdhd2, Tubb4b, Rpn2, Rnf220, Mroh8, Mgat4a, Snapc5, Slc37a1, Sec31a, Purb, Ccm2, Frmd4a,
Agap1, Vamp2, Slc35b1, Pdss1, Gapdh, Bms1, Rgcc, Naa10, Rimbp3, Naaa, Hp1bp3, Cmtm1, Ccdc9b, Dhrs7, Rpl32, Chac2, Resf1, Nol11, Bacc1, Yrdc, Naa50, Atp6v1a, 1110065P20Rik, Npepl1, Otud1,
Calm2, Xrcc2, Mak16, Zpbp, C9orf72, Tmem97, Ip6k2, Bmp2k, Dip2b, Capn10, Baz1a, Selenot, Csrnp1, Stra6, Mrpl39, Cops7a, Rwdd1, Tssk6, Ndufa13, Usp10, Tmcc2, Ints3, Cnpy3, Rasgrp3, Socs3,
Qki, Dynlt2a2, Dynlt2a3, Xtbd1, Zeb2, Timm22, Snx15, Rfx2, Ncoa7, Limd2, Nup107, Trim41, Tcte3, Jarid2, Hadh, Ermard, Syf2, Isyna1, Dhx36, Snx12, Ran, Hmga1b, Hmga1, Fitm2, Ibtk,
Atmin, Pnkd, Msl2, Cipc, Rpl12, Repin1, Nrde2, Lrsam1, Rrbp1, Eva1c, Etnk1, Zfp148, Vangl2, Lrrc8b, Gpr137c, Ppp2ca, Tsc22d1, Riok3, Kansl1l, Prdm11, Nhsl3, Vash2, Tut7, Exosc10, Wdr82,
Mmp16, Gpr15lg, Alkbh5, Rgs8, Ints10, Adnp, Zfp433, Gtf2ird2, Gm32687, Gaa, Zbed3, Pkm, Hlcs, Cyp4f18, Zfp800, Tagln2, Ifi44l, Cd1d1, Strn3, Hmgn2, Higd1a, Gpatch4, Wbp4, Senp1, Rpl36al,
Pfkm, Mgat2, Hmgb2, Elf1, Ipmk, Crot, Crebzf, Ubqln1, Per1, Inka2, Klrg2, Gabpb2, Cfap410, Vsx1, Vps16, Ubap2, Tex2, Skil, Pced1a, Anxa2, Zfp655, Irf2bpl, Cfap298, Gpr62, Commd5,
Ermardl1, Ywhae, Sec14l2, Nt5c2, Dcakd, Setd3, Nampt, Micall1, Ccnk, Abca1, Tmem80, Slc1a5, Krtap16-1, Deaf1, Tesmin, S1pr2, Fam174c, Ermardl2, Atp6v1e2, Aven, Zfp280d, Utp3, Pfas, Pck2, Oxnad1,
Dph3, Borcs7, Pabpn1, Kmt5a, Zfp384, Sirt1, Sbk1, Nup153, Ascc3, Ubc, Rsrc1, Tbc1d24, Jpt2, Gne, Aacs, Ercc6l2, Akr1b8, Nsmce4a, Gcn1, Rps8, Srsf2, Rpl13, Mfsd11, Taf3, Gtf3c6,
Tmem131l, Ntm, Usp31, Slc31a2, Pigo, Itga5, Dyrk1b, Cyrib, Ap1ar, Zfat, Kif2a, Pemt, Kcnip1, Elmod2, Disc1, Pogk, Gbx2, Tex14, Cog3, Zfp467, Tmem267, Mef2a, Lrp8, Mthfsl, Dzip3,
Cip2a, Kcnip3, Inpp1, Ankrd46, H2ax, Tnfaip3, Rev1, Pde4dip, Lmbrd1, Cfl1, Arsb, Rsrc2, Pus7l, Lurap1, Kntc1, Irak4, Cmtr2, Dgke, Ddx5, Syn3, Psma3, Epg5, Rbfox3, Rad54l, Kifc5b,
Rps9, Map2k7, Il10rb, Thada, Agl, Stard3nl, Dtd1, Clns1a, Ddx60, Zcwpw2, Riox1, Mpzl1, Fam227b, Dtwd1, Azi2, Accs, Tmem240, Smarcd2, Gpam, Eci1, Ddx39b, Sun2, Osm, Tarbp2, Ltbp4,
B4galt1, Wdr27, Rps6ka5, Rnf115, Polr3c, Lemd2, Hint1, 1600012H06Rik, Trim28, Mat2a, Kpnb1, Cdc42ep2, Actl10, Nubp1, Maco1, Usp16, Slirp, Nrp, Fth1, Dgcr2, Alkbh1, Ubac1, Psmg2, Pacs1, Haus5,
Cep76, Adarb2, Ndufb3, Hycc2, Amd2, Amd1, 4930503B20Rik, Tmco4, Tmc8, Tmc6, Synrg, Slc39a13, Sil1, Rgl2, Prdm15, Patz1, Cacnb2, Tmem181a, Srcap, Rapgef1, Atf4, Ift38, 1700037C18Rik, Tmem229a, E2f2,
Dnaaf2, Slc29a1, Pigz, Mycbp2, Ier2, Fam193a, Erlin1, Cltc, Ankrd10, Zswim6, Vamp4, Hnrnph1, Ddx50, Zfp41, Cdc14a, Ubqln4, Lamtor2, Mcf2l, Phf7, Bap1, Steap3, Sgo1, Samsn1, Mbd6, Kansl2,
Gpx1, Aldoc, Odad4, Cmya5, Bloc1s1, Abhd2, Echdc1, Abhd6, Or10aa1, Kremen1, Eif5a2, Zfp292, Noc4l, Marco, Jund, Gtf3c2, Ddx51, Polr1has, Polr1h, Zfp51, Rxylt1, Kif1b, Zfp398, Xpnpep1, Spred1,
Pcbp2, Ift57, Hspe1, Hspd1, Ulk2, Smc4, Kansl3, Spa17, Sp1, Siae, Rdh14, Med7, Gadd45g, Eif1, Cmss1, Tmem179b, Ppp4r3a, Jrk, Man2b2, Fbxo7, Bckdhb, Zfp771, Zfp712, Prep, P2ry2,
Wdr41, Sh3rf3, Polg2, Phf20l1, Bpifa1, Tlr12, Psd4, Ina, Taco1, Spry1, Sec24c, Agpat5, Zmynd12, Zfp513, Stk38l, Sertad2, Ppcs, Lrrn3, Cdkl2, Usp37, Rdm1, Otoa, Cnot9, Clip2, Rabgef1,
Nedd4l, Napepld, Fbxo33, Usp40, Rpl23, Gpr146, Rpsa, Esco1, Actr3, Gorasp2, Cops8, U2surp, P2rx4, Trim27, Npm2, Ggct, Smarce1, Rfc4, Aspscr1, Ssbp3, Smim12, Sfxn3, Pcdhgc3, Hint2, Cdyl,
Apobec3, Telo2, Ptprf, Bbs2, Tsku, Rev3l, Rab32, Pms1, Otud7b, Ormdl1, Larp1, Kmt5c, Fam234a, Chrac1, Qdpr, Bcl7c, Sys1, Ptprg, Nfkbiz, Mthfd2l, Rsad1, Prelid3b, Arhgef1, Prdm10, Gipc1
